Organism: Mus musculus
Source: Alliance of Genome Resources curated wild-type expression
Aspect: anatomical structure

Genes expressed here (2):
- Cdh4 (cadherin 4): (TS28, immunohistochemistry) PMID:7493641
- Clu (clusterin): (TS26, RNA in situ) PMID:8354695

Structure: duodenal papilla
Identifier: EMAPA:18662
Parent terms: part of foregut-midgut junction duodenum; part of duodenum
